Organism: Xenopus tropicalis
Source: Gene Ontology annotations
Aspect: molecular function
Evidence codes: IEA electronic annotation

Genes annotated directly (3):
- agtr1: enables, IEA
- gper1 (G protein-coupled estrogen receptor 1): enables, IEA
- LOC101733812: enables, IEA

GO term: angiotensin type I receptor activity
An angiotensin receptor activity that acts via Gq-mediated activation of phospholipase C followed by phosphoinositide hydrolysis and Ca2+ signaling, and may act via additional signaling mechanisms.
Identifier: GO:0001596
Synonyms: PLC-activating angiotensin receptor activity
Parent terms: is a angiotensin receptor activity
